Organism: Homo sapiens
Source: DisGeNET, all sources
Class: Finding

Score 0.1 to 0.3 (16):
- DGUOK (deoxyguanosine kinase)
- MT-TE (mitochondrially encoded tRNA glutamic acid)
- PLEC (plectin)
- RYR1 (ryanodine receptor 1)
- SGCB (sarcoglycan beta)
- TTN (titin)
- VCP (valosin containing protein)
- DYSF (dysferlin)
- HNRNPDL (heterogeneous nuclear ribonucleoprotein D like)
- DNAJB6 (DnaJ heat shock protein family (Hsp40) member B6)
- TRIM32 (tripartite motif containing 32)
- TNPO3 (transportin 3)
- DPM3 (dolichyl-phosphate mannosyltransferase subunit 3, regulatory)
- PNPLA2 (patatin like domain 2, triacylglycerol lipase)
- FKRP (fukutin related protein)
- ANO5 (anoctamin 5)

Disease: Pelvic girdle weakness
UMLS: C0427064
